Organism: Homo sapiens
Source: Enrichr library Rare Diseases AutoRIF Gene Lists
Set type: genes associated with a disease
Resource: https://amp.pharm.mssm.edu/geneshot/

Genes (11):
- AGA (aspartylglucosaminidase)
- DUOX1 (dual oxidase 1)
- DUOX2 (dual oxidase 2)
- MARCO (macrophage receptor with collagenous structure)
- PAX8 (paired box 8)
- PRL (prolactin)
- SLC26A4 (solute carrier family 26 member 4)
- SLC5A5 (solute carrier family 5 member 5)
- TG (thyroglobulin)
- TPO (thyroid peroxidase)
- TRH (thyrotropin releasing hormone)

Gene list: Hypothyroidism due to iodide transport defect
